Organism: Rattus norvegicus
Source: Gene Ontology annotations
Aspect: cellular component
Further genes annotated only to more specific terms: 352
Evidence codes: IBA biological aspect of ancestor; IDA direct assay; IEA electronic annotation; ISO sequence orthology; ISS sequence or structural similarity; TAS traceable author statement

Genes annotated directly (73):
- Sod1 (superoxide dismutase 1): located in, IDA PMID:22572742
- Fstl3 (follistatin like 3): located in, IDA PMID:14692692
- Arpc2 (actin related protein 2/3 complex, subunit 2): located in, IDA PMID:14617808
- Atp7a (ATPase copper transporting alpha): located in, IDA PMID:16185750
- Gh1 (growth hormone 1): located in, IDA PMID:2980232; IEA; ISO
- Dmd (dystrophin): located in, IDA PMID:9858364
- Pla2g1b (phospholipase A2 group IB): located in, IDA PMID:9487151
- Ctsl (cathepsin L): located in, IDA PMID:18410501; IDA PMID:19372204
- Nos1 (nitric oxide synthase 1): located in, IDA PMID:11375331
- Acp3 (acid phosphatase 3): located in, IDA PMID:977936
- Cyss (cystatin S): located in, IDA PMID:7778093
- Hspd1 (heat shock protein family D (Hsp60) member 1): located in, IDA PMID:10806118; IEA; ISO
- Rph3al (rabphilin 3A-like (without C2 domains)): located in, IDA PMID:17067543
- Ptprn (protein tyrosine phosphatase, receptor type, N): is active in, IBA | located in, IDA PMID:8641276; IEA
- Trh (thyrotropin releasing hormone): is active in, IBA | located in, IDA PMID:3930986
- Tor1a (torsin family 1, member A): located in, IDA PMID:18167355
- Stx1a (syntaxin 1A): located in, IDA PMID:15537656
- Atp2c1: located in, IDA PMID:14747290
- Rnpep (arginyl aminopeptidase): located in, IDA PMID:15539558
- Gck (glucokinase): located in, IDA PMID:10461810; IDA PMID:9357983
- Cdc42 (cell division cycle 42): located in, IDA PMID:15537656
- Stxbp5 (syntaxin binding protein 5): located in, TAS PMID:16787939; IEA
- Oxt (oxytocin/neurophysin I prepropeptide): is active in, IBA | located in, IDA PMID:11456414
- Rab27a (RAB27A, member RAS oncogene family): is active in, IBA | located in, IDA PMID:15465017; IDA PMID:17311845; IEA; ISO
- Klk13 (kallikrein related-peptidase 13): is active in, IBA | located in, IEA; ISO
- Bdnf (brain-derived neurotrophic factor): located in, IDA PMID:20739562; ISO
- Pcsk2 (proprotein convertase subtilisin/kexin type 2): is active in, ISO | located in, IDA PMID:7822759
- Rab3a (RAB3A, member RAS oncogene family): located in, IDA PMID:17311845
- Myo5a (myosin VA): located in, IDA PMID:12615975; IEA; ISO
- Crhbp (corticotropin releasing hormone binding protein): located in, ISS; ISO
- Tgfb3 (transforming growth factor, beta 3): located in, IDA PMID:15214860; IEA
- Tgfb2 (transforming growth factor, beta 2): located in, IDA PMID:12595240; IEA
- Hcrt (hypocretin neuropeptide precursor): located in, IDA PMID:9419374
- Resp18 (regulated endocrine-specific protein 18): located in, IDA PMID:9415067
- Tgfb1 (transforming growth factor, beta 1): located in, IDA PMID:15214860; IEA
- Vamp2 (vesicle-associated membrane protein 2): located in, IDA PMID:15537656; ISO
- Slc30a8 (solute carrier family 30 member 8): is active in, IEA; ISO | located in, IEA; ISO
- Sprr2a (small proline rich protein 2A): is active in, ISO
- Lyz2 (lysozyme 2): located in, IDA PMID:9208328
- Prl (prolactin): located in, IDA PMID:17341846; ISO
- Fas (Fas cell surface death receptor): located in, IDA PMID:11332701
- Scg2 (secretogranin II): is active in, IBA | located in, TAS PMID:11377837; IDA PMID:21624661; IEA
- Dynll1 (dynein light chain LC8-type 1): located in, IDA PMID:17130471
- Pam (peptidylglycine alpha-amidating monooxygenase): located in, IDA PMID:15539631
- Pcsk1 (proprotein convertase subtilisin/kexin type 1): is active in, ISO | located in, IDA PMID:10806118; IDA PMID:7822759
- Scgb1a1 (secretoglobin family 1A member 1): located in, IDA PMID:8117444
- Rab12 (RAB12, member RAS oncogene family): located in, IDA PMID:8575079
- Scg5 (secretogranin V): located in, IEA; ISS; ISO
- Cabp1 (calcium binding protein 1): located in, IDA PMID:12860411
- Ins2 (insulin 2): located in, IDA PMID:7822759; IEA; ISO
- Ece1 (endothelin converting enzyme 1): located in, IDA PMID:11813889
- Rab11fip5 (RAB11 family interacting protein 5): is active in, IBA | located in, ISO
- Bpifa2 (BPI fold containing family A, member 2): is active in, IBA | located in, IDA PMID:12435394
- Nppc (natriuretic peptide C): located in, IDA PMID:19666697
- Iapp (islet amyloid polypeptide): located in, TAS PMID:2668946
- Hgs (hepatocyte growth factor-regulated tyrosine kinase substrate): located in, IDA PMID:10825299
- Ptprn2 (protein tyrosine phosphatase, receptor type N2): is active in, IBA | located in, IDA PMID:8663434; IEA; ISO
- Col1a1 (collagen type I alpha 1 chain): located in, IDA PMID:15609627
- Avp (arginine vasopressin): is active in, IBA | located in, IDA PMID:18483147
- Gal (galanin and GMAP prepropeptide): is active in, IBA | located in, IDA PMID:1711463
- Snapin (SNAP-associated protein): is active in, IBA | located in, IDA PMID:18167355
- Rph3a (rabphilin 3A): located in, IDA PMID:18573236
- Cpe (carboxypeptidase E): is active in, ISO | located in, IDA PMID:2822027
- Tmprss4 (transmembrane serine protease 4): is active in, IBA | located in, IEA; ISO
- Chga (chromogranin A): located in, IDA PMID:12388744; IEA
- Chgb (chromogranin B): is active in, IBA | located in, IDA PMID:2641278; IEA; ISO
- Stxbp2 (syntaxin binding protein 2): is active in, IBA | located in, IDA PMID:17408745
- Syt9 (synaptotagmin 9): located in, IDA PMID:15015935
- Ebag9 (estrogen receptor binding site associated antigen 9): is active in, IBA | located in, IDA PMID:15635093
- Baiap2 (BAR/IMD domain containing adaptor protein 2): located in, IDA PMID:17120053
- Cbarp (CACN subunit beta associated regulatory protein): located in, IDA PMID:24751537; IEA; ISO
- Syt1 (synaptotagmin 1): located in, IDA PMID:15015935; IEA; ISO
- Pak2 (p21 (RAC1) activated kinase 2): located in, IDA PMID:11943200

Genes annotated directly: is active in, IBA (27):
- Prss51 (serine protease 51)
- Bpifa2f (BPI fold containing family A, member 2F)
- Prss59 (protease, serine 59)
- Rab27b (RAB27B, member RAS oncogene family)
- Klk11 (kallikrein related-peptidase 11)
- Stxbp3 (syntaxin binding protein 3)
- Klk1c3 (kallikrein 1-related peptidase C3)
- Klk1c6 (kallikrein 1-related peptidase C6)
- Klk1c10 (kallikrein 1-related peptidase C10)
- Prss58 (serine protease 58)
- ENSRNOG00000066972
- Stxbp1 (syntaxin binding protein 1)
- Klk1c4 (kallikrein 1-related peptidase C4)
- Klk1b3 (kallikrein 1-related peptidase B3)
- Klk15 (kallikrein-related peptidase 15)
- Klk5 (kallikrein related-peptidase 5)
- Klk5l1 (kallikrein related-peptidase 5 like 1)
- Klk6 (kallikrein related-peptidase 6)
- Klk1c12 (kallikrein 1-related peptidase C12)
- Klk1c8 (kallikrein 1-related peptidase C8)
- ENSRNOG00000069479
- Klk1c2 (kallikrein 1-related peptidase C2)
- Klk8 (kallikrein related-peptidase 8)
- Klk1c9 (kallikrein 1-related peptidase C9)
- Klk12 (kallikrein related-peptidase 12)
- Klk9 (kallikrein related-peptidase 9)
- Klk1 (kallikrein 1)

Genes annotated directly: located in, ISO (28):
- Vamp3 (vesicle-associated membrane protein 3)
- Vamp7 (vesicle-associated membrane protein 7)
- Sytl4 (synaptotagmin-like 4)
- Brca2 (BRCA2, DNA repair associated)
- Rab37 (RAB37, member RAS oncogene family)
- Tff3 (trefoil factor 3)
- Pcsk1n (proprotein convertase subtilisin/kexin type 1 inhibitor)
- Angptl6 (angiopoietin-like 6)
- Clcn3 (Cl-/H+ antiporter 3)
- Atp6v1a (ATPase H+ transporting V1 subunit A)
- Il1b (interleukin 1 beta)
- Ltf (lactotransferrin)
- Vegfa (vascular endothelial growth factor A)
- Snx10 (sorting nexin 10)
- Gars1 (glycyl-tRNA synthetase 1)
- Defa5 (defensin alpha 5)
- Vamp8 (vesicle-associated membrane protein 8)
- Gkn1 (gastrokine 1)
- Pomc (proopiomelanocortin)
- Stx3 (syntaxin 3)
- Rab3b (RAB3B, member RAS oncogene family)
- Ccl28 (C-C motif chemokine ligand 28)
- Pcsk5 (proprotein convertase subtilisin/kexin type 5)
- Fstl4 (follistatin-like 4)
- Sypl1 (synaptophysin-like 1)
- Ctsg (cathepsin G)
- Cfp (complement factor properdin)
- Exoc3l1 (exocyst complex component 3-like 1)

Genes annotated directly: located in, IEA; ISO (13):
Mpo Clca1 Cma1 Ghrhr Elane Wfs1 Slc30a5 Spaca3 Slc17a9 Thbs1 Reg3g Plat Cartpt

Genes annotated directly: located in, IEA (4):
Hspd1l1, Igf1, Rab3d, Stxbp5l

Shown not to apply (1):
Olfm4

GO term: secretory granule
A small subcellular vesicle, surrounded by a membrane, that is formed from the Golgi apparatus and contains a highly concentrated protein destined for secretion. Secretory granules move towards the periphery of the cell and upon stimulation, their membranes fuse with the cell membrane, and their protein load is exteriorized. Processing of the contained protein may take place in secretory granules.
Identifier: GO:0030141
Parent terms: is a secretory vesicle; part of endomembrane system
Child terms with annotated genes: acrosomal vesicle (195); secretory granule membrane (108); dense core granule (63); platelet alpha granule (22); insulin-responsive compartment (11); Weibel-Palade body (7); secretory granule lumen (18); specific granule (14); azurophil granule (16); chromaffin granule (14); zymogen granule (32); lamellar body (20); platelet dense granule (4); cortical granule (7); tertiary granule (7); mucin granule (2)
